Golgi to plasma membrane protein transport
Xenopus tropicalis, Gene Ontology annotations

The directed movement of proteins from the Golgi to the plasma membrane in transport vesicles that move from the trans-Golgi network to the plasma membrane. Golgi to plasma membrane transport precedes exocytosis.

Identifier: GO:0043001
Parent terms: is a Golgi to plasma membrane transport; is a protein transport; is a establishment of protein localization to plasma membrane; is a protein localization to plasma membrane
Aspect: biological process
Evidence codes: IBA biological aspect of ancestor; IEA electronic annotation

Genes annotated directly (1):
- blzf1 (basic leucine zipper nuclear factor 1): acts upstream of or within, IEA | involved in, IBA

Genes annotated directly: involved in, IBA (9):
arfrp1 golga7 golph3 golph3l nsf phaf1 prepl rab34 sys1
